Centruroides baergi: curated Gene Ontology annotations
Source: UniProt-GOA
Evidence codes: IDA direct assay

sodium channel inhibitor activity (molecular function, GO:0019871)
- C0HLR4 (Beta-toxin Cb2): enables, IDA PMID:32479835
- C0HLR3 (Beta-toxin Cb1): enables, IDA PMID:32479835
- C0HLR5 (Beta-toxin Cb3): enables, IDA PMID:32479835

toxin activity (molecular function, GO:0090729)
- C0HLR4: enables, IDA PMID:32479835
- C0HLR3: enables, IDA PMID:32479835
- C0HLR5: enables, IDA PMID:32479835

extracellular region (cellular component, GO:0005576)
- C0HLR4: located in, IDA PMID:32479835
- C0HLR3: located in, IDA PMID:32479835
- C0HLR5: located in, IDA PMID:32479835

defense response (biological process, GO:0006952)
- C0HLR4: involved in, IDA PMID:32479835
- C0HLR3: involved in, IDA PMID:32479835
- C0HLR5: involved in, IDA PMID:32479835

venom-mediated inhibition of voltage-gated sodium channel activity (biological process, GO:0044493)
- C0HLR4: involved in, IDA PMID:32479835
- C0HLR3: involved in, IDA PMID:32479835
- C0HLR5: involved in, IDA PMID:32479835
